CEPHALORIDINE
Homo sapiens, Probes & Drugs

Targets (12):
- ALDH1A1 (aldehyde dehydrogenase 1 family member A1): biochemical pActivity 4.55
- ALOX15 (arachidonate 15-lipoxygenase): biochemical pActivity 4.7
- FBXO3 (F-box protein 3): biochemical pActivity 4.8
- FFP: biochemical pActivity 4.8
- HPGD (15-hydroxyprostaglandin dehydrogenase): biochemical pActivity 4.5
- KDM4E (lysine demethylase 4E): biochemical pActivity 4.5
- KMT2A (lysine methyltransferase 2A): biochemical pActivity 4.55
- LMNA (lamin A/C): biochemical pActivity 5.05
- MAPT (microtubule associated protein tau): biochemical pActivity 4.82
- MEN1 (menin 1): biochemical pActivity 4.55
- RECQL (RecQ like helicase): biochemical pActivity 4.53
- TDP1 (tyrosyl-DNA phosphodiesterase 1): biochemical pActivity 5.65
